microRNA set: TAB3
Species: Homo sapiens
Database: miEAA, NPInter mature

microRNAs (45):
- hsa-miR-1272
- hsa-miR-1283
- hsa-miR-130a-3p
- hsa-miR-1324
- hsa-miR-147a
- hsa-miR-187-3p
- hsa-miR-199a-3p
- hsa-miR-199b-3p
- hsa-miR-200b-3p
- hsa-miR-200c-3p
- hsa-miR-203a-3p
- hsa-miR-2053
- hsa-miR-2115-3p
- hsa-miR-23a-3p
- hsa-miR-23b-3p
- hsa-miR-297
- hsa-miR-30c-1-3p
- hsa-miR-30c-2-3p
- hsa-miR-3129-5p
- hsa-miR-3150a-3p
- hsa-miR-320a-3p
- hsa-miR-320b
- hsa-miR-320c
- hsa-miR-320d
- hsa-miR-33a-3p
- hsa-miR-376c-3p
- hsa-miR-378a-3p
- hsa-miR-424-3p
- hsa-miR-429
- hsa-miR-4302
- hsa-miR-4307
- hsa-miR-4318
- hsa-miR-449c-3p
- hsa-miR-508-3p
- hsa-miR-520d-3p
- hsa-miR-524-3p
- hsa-miR-548o-3p
- hsa-miR-554
- hsa-miR-574-3p
- hsa-miR-576-3p
- hsa-miR-598-3p
- hsa-miR-653-5p
- hsa-miR-759
- hsa-miR-767-3p
- hsa-miR-920
